Tfap2c (transcription factor AP-2, gamma)
Mus musculus, DoRothEA

Confidence scale: A (highest, curated) to E (lowest, predicted from motifs or co-expression)

Confidence A, negative mode of regulation (1):
Cdkn1a

Confidence A, positive mode of regulation (23):
Esr1, Cstdc6, Greb1, Erbb2, Mmp2, Csta3, Ecm1, Cstdc5, Cstdc4, Stfa2, Csta1, Csta2, Stfa3, Foxa1, Foxc1, Stfa2l1, Ret, Tff1, Stfa1, Myc, Frem2, Crabp2, Sult1e1
